TGF-beta receptor signaling activates SMADs
Rattus norvegicus, Reactome, Enrichment Map gene sets

Identifier: R-RNO-2173789.1
Note: members projected from human orthologs

Genes (37):
Ltbp1, Pmepa1, Itgb8, Tgfbr1, Smad2, Strap, Ube2m, Ubc, Itgb5, Cbl, Tgfbr2, Smurf2, Itgav, Tgfb3, Smad4, Itgb1, Tgfb1, Stub1, Ubb, Itgb6, Zfyve9, Itga8, Ubbl1, Nedd8, Ltbp3,
Itgb3, Tgfbr3, Furin, Mtmr4, Fkbp1a, Smad7, Tgfb2, Rps27a, Smad3, Ltbp4, Ltbp2, Bambi
